Organism: Rattus norvegicus
Source: miEAA, GO Annotations indirect mature

microRNAs (3):
rno-miR-200a-3p rno-miR-27a-3p rno-miR-27b-3p

microRNA set: regulation of myelination (GO:0031641)
